Organism: Rattus norvegicus
Source: Rat Genome Database disease ontology annotations
Evidence codes: IEP expression pattern; IMP mutant phenotype; ISO sequence orthology

Genes annotated directly (98):
- Cdk5 (cyclin-dependent kinase 5): ISO PMID:28782589
- Csmd1 (CUB and Sushi multiple domains 1): ISO from CTD PMID:18316681
- Plat (plasminogen activator, tissue type): ISO from CTD PMID:15659235
- Gad1 (glutamate decarboxylase 1): susceptibility, ISO PMID:27967329
- Mtarc2 (mitochondrial amidoxime reducing component 2): ISO from CTD PMID:18316681
- Slc6a4 (solute carrier family 6 member 4): ISO from CTD PMID:19689456
- Cchcr1 (coiled-coil alpha-helical rod protein 1): ISO from CTD PMID:18316681
- Grm2 (glutamate metabotropic receptor 2): ISO from CTD PMID:20211215
- Psd3 (pleckstrin and Sec7 domain containing 3): ISO from CTD PMID:18316681
- Astn2 (astrotactin 2): ISO from CTD PMID:18316681
- Drd2 (dopamine receptor D2): ISO from CTD PMID:18363855
- Prkaca (protein kinase cAMP-activated catalytic subunit alpha): treatment, IEP PMID:31900897
- Npy1r (neuropeptide Y receptor Y1): ISO from CTD PMID:19566775; ISO PMID:19566775
- Akt1 (AKT serine/threonine kinase 1): ISO from CTD PMID:15982448 | susceptibility, ISO PMID:15982448
- Hdac8 (histone deacetylase 8): IEP PMID:25452209
- Acsl6 (acyl-CoA synthetase long-chain family member 6): ISO from CTD PMID:18316681
- Ache (acetylcholinesterase): ISO from CTD PMID:16470869
- Zfp423 (zinc finger protein 423): ISO from CTD PMID:18316681
- Htr3a (5-hydroxytryptamine receptor 3A): ISO from CTD PMID:19689456
- Dcstamp (dendrocyte expressed seven transmembrane protein): ISO from CTD PMID:18316681
- Cartpt (CART prepropeptide): IEP PMID:28827541
- Comt (catechol-O-methyltransferase): ISO from CTD PMID:15274053 | susceptibility, ISO PMID:15274053; ISO PMID:17187009; ISO PMID:21934638; 1 more
- Rapgef5 (Rap guanine nucleotide exchange factor 5): ISO from CTD PMID:18316681
- Mb (myoglobin): ISO PMID:12935649
- Htr6 (5-hydroxytryptamine receptor 6): ISO from CTD PMID:20705401
- Pde4b (phosphodiesterase 4B): ISO from CTD PMID:18316681
- Grm5 (glutamate metabotropic receptor 5): ameliorates, IMP PMID:18991866
- Drd3 (dopamine receptor D3): ISO from CTD PMID:19940168
- Gdnf (glial cell derived neurotrophic factor): IEP PMID:37904065; ISO from CTD PMID:17356005 | treatment, ISO PMID:23432945
- Nrg1 (neuregulin 1): ISO from CTD PMID:18316681
- Pcolce2 (procollagen C-endopeptidase enhancer 2): ISO from CTD PMID:18316681
- Pde6c (phosphodiesterase 6C): ISO from CTD PMID:18316681
- Hs3st4 (heparan sulfate-glucosamine 3-sulfotransferase 4): ISO from CTD PMID:18316681
- Cd8a (CD8 subunit alpha): IEP PMID:25678251
- Map2k5 (mitogen activated protein kinase kinase 5): ISO from CTD PMID:18316681
- Smyd3 (SET and MYND domain containing 3): ISO from CTD PMID:18316681
- Cdh13 (cadherin 13): ISO from CTD PMID:18316681
- Adora2a (adenosine A2a receptor): ISO from CTD PMID:20799992
- Prkg1 (protein kinase cGMP-dependent 1): ISO from CTD PMID:18316681
- Tph2 (tryptophan hydroxylase 2): ISO PMID:26747301
- Raly (RALY heterogeneous nuclear ribonucleoprotein): ISO from CTD PMID:18316681
- Mtarc1 (mitochondrial amidoxime reducing component 1): ISO from CTD PMID:18316681
- Il6 (interleukin 6): IEP PMID:31282647
- Gria1 (glutamate ionotropic receptor AMPA type subunit 1): IEP PMID:37778205
- Bdnf (brain-derived neurotrophic factor): IEP PMID:24407463; IEP PMID:31693929; IEP PMID:33961872; 2 more
- Slc6a3 (solute carrier family 6 member 3): ISO from CTD PMID:12931138
- Fosb (FosB proto-oncogene, AP-1 transcription factor subunit): IEP PMID:27672362; IEP PMID:31373119; ISO PMID:28782589
- Gabbr1 (gamma-aminobutyric acid type B receptor subunit 1): susceptibility, ISO PMID:30143926
- Arrb2 (arrestin, beta 2): ISO from CTD PMID:17233643
- Fkbp15 (FKBP prolyl isomerase family member 15): ISO from CTD PMID:18316681
- Cyp2d4 (cytochrome P450, family 2, subfamily d, polypeptide 4): ISO from CTD PMID:18280655
- Drd4 (dopamine receptor D4): ISO from CTD PMID:15274053
- Drd1 (dopamine receptor D1): ISO from CTD PMID:18363855
- Myo5b (myosin Vb): ISO from CTD PMID:18316681
- Oxt (oxytocin/neurophysin I prepropeptide): IEP PMID:28827541
- Nos1 (nitric oxide synthase 1): ISO from CTD PMID:15542708
- Prokr2 (prokineticin receptor 2): ISO from CTD PMID:20576534
- Fhit (fragile histidine triad diadenosine triphosphatase): ISO from CTD PMID:18316681
- Gria2 (glutamate ionotropic receptor AMPA type subunit 2): IMP PMID:16311338
- Large1 (LARGE xylosyl- and glucuronyltransferase 1): ISO from CTD PMID:18316681
- Lingo2 (leucine rich repeat and Ig domain containing 2): ISO from CTD PMID:18316681
- Cd4 (Cd4 molecule): IEP PMID:25678251
- Gstt1 (glutathione S-transferase theta 1): ISO from CTD PMID:18186040
- Ephx1 (epoxide hydrolase 1): ISO from CTD PMID:19598248
- Gabrg2 (gamma-aminobutyric acid type A receptor subunit gamma 2): ISO from CTD PMID:15772696 | sexual dimorphism, ISO PMID:14569258
- Rgs17 (regulator of G-protein signaling 17): ISO from CTD PMID:18316681
- Htr1b (5-hydroxytryptamine receptor 1B): ISO from CTD PMID:10780831
- Sgcz (sarcoglycan zeta): ISO from CTD PMID:18316681
- Ak5 (adenylate kinase 5): ISO from CTD PMID:18316681
- Pde4d (phosphodiesterase 4D): ISO from CTD PMID:18316681
- Gad2 (glutamate decarboxylase 2): susceptibility, ISO PMID:27967329
- Gstp1 (glutathione S-transferase pi 1): ISO from CTD PMID:15729709
- Col28a1 (collagen type XXVIII alpha 1 chain): ISO from CTD PMID:18316681
- Creb1 (cAMP responsive element binding protein 1): IEP PMID:33961872; ISO PMID:28782589 | treatment, IEP PMID:31900897
- Trpm3 (transient receptor potential cation channel, subfamily M, member 3): ISO from CTD PMID:18316681
- Cfh (complement factor H): IEP PMID:22871478; ISO PMID:22871478
- Ntrk2 (neurotrophic receptor tyrosine kinase 2): IEP PMID:31693929; IEP PMID:33961872; IEP PMID:37904065; 1 more
- Trpa1 (transient receptor potential cation channel, subfamily A, member 1): treatment, IMP PMID:38644533
- Aoah (acyloxyacyl hydrolase): ISO from CTD PMID:18316681
- Usp48 (ubiquitin specific peptidase 48): ISO from CTD PMID:18316681
- Gstm1 (glutathione S-transferase mu 1): ISO from CTD PMID:19254865
- Pdyn (prodynorphin): IEP PMID:12523490; IEP PMID:16289352; IEP PMID:27989838; 3 more
- Slc6a9 (solute carrier family 6 member 9): ISO from CTD PMID:17582620
- Snca (synuclein alpha): ISO from CTD PMID:15542733 | treatment, IMP PMID:20551914
- Oprm1 (opioid receptor, mu 1): ISO from CTD PMID:16402083
- Rela (RELA proto-oncogene, NF-kB subunit): ISO from CTD PMID:19689456
- Serpina5 (serpin family A member 5): ISO from CTD PMID:18316681
- Arc (activity-regulated cytoskeleton-associated protein): disease progression, ISO PMID:25959066
- Prdm2 (PR/SET domain 2): ISO from CTD PMID:18316681
- Pick1 (protein interacting with PRKCA 1): ISO from CTD PMID:17606663
- Fos (Fos proto-oncogene, AP-1 transcription factor subunit): IEP PMID:18834549; ISO from CTD PMID:19689456; ISO PMID:24183790
- Cubn (cubilin): ISO from CTD PMID:18316681
- Pou5f1 (POU class 5 homeobox 1): ISO from CTD PMID:18316681
- Zfp385d (zinc finger protein 385D): ISO from CTD PMID:18316681
- Cd55 (CD55 molecule (Cromer blood group)): ISO from CTD PMID:18316681
- Trpv1 (transient receptor potential cation channel, subfamily V, member 1): ISO PMID:20122992
- Cat (catalase): treatment, IEP PMID:24445072
- Sh3rf3 (SH3 domain containing ring finger 3): ISO from CTD PMID:18316681

Shown not to apply (1):
- Akt1 : no association, ISO PMID:31654273

Disease: amphetamine abuse
A substance abuse that involves the recurring use of amphetamines despite negative consequences.
Identifier: DOID:670
Synonyms: amphetamine-related disorder; amphetamine-related disorders; amphetamine use disorder
Parent terms: is a substance abuse
